Organism: Homo sapiens
Source: Enrichr library Rummagene transcription factors
Set type: gene sets mined from supplementary tables of open-access papers
Resource: https://rummagene.com/

Genes (653):
ABCB6, ACKR4, ACOD1, ACSL1, ACSL5, ACTA2, ACTB, ACTG2, ACTN1, ACVRL1, ADAM12, ADAMTS1, ADAMTS10, ADAMTS14, ADAMTS2, ADAMTS4, ADAMTS8, ADAP2, ADAR, ADD2, ADGRF5, ADGRG1, ADH1A, ADH1B, ADH1C,
ADIPOQ, ADRB2, AGTR1, AKR1A1, ALDH18A1, ALOX5AP, ALPL, ANGPT1, ANGPT2, ANGPT4, ANKRD13B, ANLN, ANO1, ANO8, ANPEP, ANXA6, AOAH, APAF1, APLN, APOBEC2, APOC3, APOLD1, AQP1, AQP9, ARHGAP19,
ARHGAP24, ARHGEF17, ARHGEF39, ARPC1B, ASAP1, ASPA, ASPN, ASS1, ATP1B1, ATP6V0D2, ATP6V1C2, ATP8B3, AURKA, BASP1, BBOX1, BDKRB1, BIN2, BIRC5, BLNK, BMAL1, BMP7, BORA, BTK, BUB1, C1QA,
C1QB, C1QC, C1QTNF6, C1R, C1S, C3, CAMK2N1, CAMKK1, CAPG, CAPN3, CARD9, CBX5, CBX7, CCDC85A, CCM2L, CCN1, CCN2, CCN4, CCN5, CCNA2, CCNB2, CCNB3, CCR2, CCR5, CD164L2,
CD180, CD24, CD34, CD48, CD80, CD9, CD93, CDC20, CDC45, CDH5, CDK1, CDK18, CDK2, CDK5RAP1, CENPI, CENPK, CENPO, CENPP, CENPW, CERS6, CHCHD10, CHRD, CHRM4, CHTF8, CIDEA,
CKS1B, CLDN1, CLIP2, CLSTN3, CMPK2, CMTR1, CMYA5, CNDP2, CNN1, CNN2, CNP, CNRIP1, CNTNAP1, COL14A1, COL1A2, COL20A1, COL4A1, COL4A2, COL5A1, COL6A1, COL6A3, COL8A1, COLEC10, COMT, COQ8B,
CORO1C, CORO2B, COTL1, CPE, CPZ, CRISPLD2, CRLF1, CRP, CRTAC1, CSF2RA, CSF3R, CTHRC1, CTSD, CXCL14, CXCR1, CXXC5, CYBB, CYP11A1, CYP26B1, CYP2D6, CYP2D7, CYP4V2, CYTH1, CYTIP, DAPP1,
DBNDD2, DCTD, DDAH1, DDR2, DERPC, DES, DGAT2, DGLUCY, DHH, DHX58, DLGAP5, DLK2, DLL4, DMTN, DOK2, DSCC1, DTX3L, DUS2, E2F3, E2F8, ECT2, EDNRB, EEF1A2, EFHD2, EFNA2,
EFR3B, EGFLAM, EHHADH, EIF2AK2, ENG, ENPP6, ENTPD2, ENTPD7, EPHA2, EPX, ERAP1, ESPL1, ETNPPL, EVI2A, EVL, EXOC6, EZH2, EZR, F3, F5, F8, FABP7, FAM107B, FAM89A, FANCI,
FBLN7, FEN1, FES, FGR, FLT1, FN1, FNDC1, FOS, FOSL2, FOXG1, FOXP4, FRMD4A, FSCN1, FUT7, GABPB2, GALC, GAS2, GASK1B, GATA6, GCH1, GCNT4, GDA, GDF11, GFI1B, GFRA2,
GGT5, GINS2, GJA4, GJA5, GJC1, GJC2, GLT8D2, GMIP, GMPPA, GPD1, GPR20, GSDMA, GSTA1, GSTA2, GSTA3, GSTA5, GTSE1, GUSB, GYS1, HBA1, HBA2, HBE1, HCLS1, HDC, HELZ2,
HEY1, HEYL, HMMR, HMOX1, HPGD, HSP90AA1, HSP90AA4P, HTR7, HYAL2, HYAL3, ICA1, ICOS, ID1, IFI35, IFIH1, IFITM2, IFITM3, IGSF1, IKBKE, IL18R1, IL1R2, IL1RAP, IL20RA, IL4I1, INPP5D,
INSRR, IQGAP3, IRF1, IRF5, IRF7, ISYNA1, ITGA2B, ITGA3, ITGA7, ITGA8, ITGB3, ITGBL1, IYD, JAG2, KCNAB2, KCNJ2, KCNQ4, KIF18B, KIF23, KIF2C, KIF4A, KIF4B, KNSTRN, KPNA2, LAMA5,
LAMB1, LBH, LCAT, LCP1, LCP2, LDHA, LIG1, LIPC, LMF2, LMNB1, LOXL1, LOXL2, LPIN1, LPL, LPP, LPXN, LTBP1, LTF, LUM, LUZP2, LY96, LYN, LYPD6, LYZ, MAD2L1BP,
MALL, MAP3K6, MAP3K8, MAPK11, MARCO, MCM10, MCM2, MCM3, MCM4, MCM5, MCRIP2, MCTP1, MDK, MECOM, MECR, MEGF10, MELK, MERTK, MFAP2, MFSD2B, MGST2, MITD1, MLKL, MMP13, MMP9,
MOXD1, MST1, MST1L, MST1R, MTFR2, MTHFD2, MX1, MX2, MYCT1, MYH11, MYL9, MYLK, MYLK3, MYO1A, MYO1C, MYO1F, MYOC, MYOZ3, NARF, NBN, NCAPD2, NCAPD3, NCAPH2, NCF1, NCF1B,
NCF1C, NCF2, NCF4, NCKAP1L, NDC80, NEBL, NECAP2, NEFL, NELL2, NHERF1, NMI, NOG, NOS3, NPM3, NPTX1, NR1D1, NR1D2, NR5A2, NRARP, NRN1, NRROS, NRXN1, NT5M, NTM, NTRK3,
NUF2, NUP210, OASL, OCM, OCM2, OGFR, OLFM1, OLFML2A, ONECUT3, OPTC, P2RX1, P2RY13, P3H2, PAPLN, PARM1, PARP12, PARP9, PARVB, PATL2, PBK, PCBD1, PCBP4, PCDH1, PCDHAC1, PCMTD2,
PCOLCE2, PDE1C, PDE4B, PDGFB, PDLIM1, PDLIM7, PER3, PFKFB3, PFKFB4, PHF11, PIGY, PIK3AP1, PIK3C2B, PIK3R5, PKIG, PLA2G4A, PLA2R1, PLCD3, PLCXD3, PLEK, PLEKHD1, PLEKHG5, PLEKHN1, PLK1, PLOD1,
PLPP1, PLXNA2, PLXNC1, PMEPA1, PODXL, PPARA, PPM1J, PPP1R1A, PPP2R2C, PRCP, PRDM8, PRELP, PRKCB, PRR11, PRR5, PSTPIP1, PSTPIP2, PTGER4, PTK2B, PTPN6, PTPRE, PTX3, PYCR1, PYURF, QPCT,
RACGAP1, RAD51, RAP1GAP2, RASD1, RASL11A, RASL11B, RASSF2, RBPMS2, RCAN2, RERG, RETREG1, RFESD, RFX5, RGS14, RHBDF2, RHOB, RHOG, RIN3, RIPPLY3, RNASE4, RNASE6, RNF213, RRAD, RRM1, RSAD2,
RSPO4, RTN1, S100A16, S100A9, SBF1, SCD, SCTR, SDC1, SEC24D, SEMA3F, SEMA3G, SEMA4C, SEMA6B, SEPTIN11, SEPTIN8, SERPINB1, SH3PXD2A, SHISA2, SHISA5, SIRPA, SKA3, SLBP, SLC11A1, SLC16A3, SLC1A6,
SLC20A1, SLC25A29, SLC25A33, SLC25A47, SLC2A6, SLC44A2, SLC4A4, SLC51A, SLC6A6, SLC6A9, SLC7A3, SLC7A5, SLCO3A1, SLIT3, SLX4IP, SMC2, SMIM3, SNCAIP, SOX10, SOX17, SOX18, SPC25, SPI1, SPNS3, SPRY3,
SRGAP1, ST14, STAT1, STAT2, STC1, STC2, STEAP3, STING1, STK10, STOM, STOML1, SULF1, SUSD1, SUV39H1, TACR1, TAGLN, TAPBP, TAPBPL, TBC1D8, TBXAS1, TCIM, TCIRG1, TENT5B, TERF1, TESC,
TFRC, TGFB1, TGM4, THEMIS2, THRB, THRSP, TIE1, TIMP4, TINAGL1, TLR3, TLR4, TMEM47, TNMD, TNNI2, TNNT3, TOM1L1, TOR4A, TP53I11, TP63, TPPP, TPX2, TRAFD1, TRIL, TRIM25, TRIM63,
TSPAN2, TSPAN32, TSPAN8, TTYH2, TTYH3, TUBA1B, TUBA1C, TUBA3C, TUBA3D, TUBB, TUBB2B, TUBB6, UBE2C, UCK2, UGT8, UNC13D, UNC93B1, UPP1, UPP2, VEGFD, VSIG4, WIF1, YAF2, YJU2B, ZC3HAV1,
ZFAND2A, ZFPM1, ZNFX1

Gene set: PMC9334849-Table 3.Xlsx-Subcutaneous Adipose tissue-D1 VS D9 CENPX
Study: PMC9334849
